Organism: Homo sapiens
Source: Enrichr library lncHUB lncRNA Co-Expression
Set type: genes whose expression correlates most with the named gene across public RNA-seq samples
Resource: https://amp.pharm.mssm.edu/lnchub/

Genes (100):
- ACTL6B (actin like 6B)
- ADGRA1 (adhesion G protein-coupled receptor A1)
- AKAIN1 (A-kinase anchor inhibitor 1)
- AMER3 (APC membrane recruitment protein 3)
- AP3B2 (adaptor related protein complex 3 subunit beta 2)
- APLP1 (amyloid beta precursor like protein 1)
- ARHGEF9 (Cdc42 guanine nucleotide exchange factor 9)
- ATCAY (ATCAY kinesin light chain interacting caytaxin)
- ATP1A3 (ATPase Na+/K+ transporting subunit alpha 3)
- B4GAT1 (beta-1,4-glucuronyltransferase 1)
- BEGAIN (brain enriched guanylate kinase associated)
- BEX1 (brain expressed X-linked 1)
- BSCL2 (BSCL2 lipid droplet biogenesis associated, seipin)
- CAMK2B (calcium/calmodulin dependent protein kinase II beta)
- CAMK4 (calcium/calmodulin dependent protein kinase IV)
- CARMIL3 (capping protein regulator and myosin 1 linker 3)
- CCDC181 (coiled-coil domain containing 181)
- CDK5R2 (cyclin dependent kinase 5 regulatory subunit 2)
- CDS2 (CDP-diacylglycerol synthase 2)
- CELF3 (CUGBP Elav-like family member 3)
- CELF4 (CUGBP Elav-like family member 4)
- CELF6 (CUGBP Elav-like family member 6)
- CHGA (chromogranin A)
- CHRNA3 (cholinergic receptor nicotinic alpha 3 subunit)
- CHRNB2 (cholinergic receptor nicotinic beta 2 subunit)
- DISP2 (dispatched RND transporter family member 2)
- DMRTC1 (DMRT like family C1)
- DMRTC1B (DMRT like family C1B)
- DPP6 (dipeptidyl peptidase like 6)
- DUSP26 (dual specificity phosphatase 26)
- DZIP3 (DAZ interacting zinc finger protein 3)
- ELAVL4 (ELAV like RNA binding protein 4)
- FAIM2 (Fas apoptotic inhibitory molecule 2)
- FBLL1 (fibrillarin like rRNA 2'-O-methyltransferase 1)
- GPR162 (G protein-coupled receptor 162)
- GPRASP1 (G protein-coupled receptor associated sorting protein 1)
- GPRASP2 (G protein-coupled receptor associated sorting protein 2)
- HABP4 (hyaluronan binding protein 4)
- HAND2 (heart and neural crest derivatives expressed 2)
- HNRNPUL2-BSCL2 (HNRNPUL2-BSCL2 readthrough (NMD candidate))
- INA (internexin neuronal intermediate filament protein alpha)
- JPH4 (junctophilin 4)
- KCNQ2 (potassium voltage-gated channel subfamily Q member 2)
- KIAA0408 (KIAA0408)
- MAP6 (microtubule associated protein 6)
- MARCHF4 (membrane associated ring-CH-type finger 4)
- MAST1 (microtubule associated serine/threonine kinase 1)
- MORN4 (MORN repeat containing 4)
- NACAD (NAC alpha domain containing)
- NALF1 (NALCN channel auxiliary factor 1)
- NAP1L5 (nucleosome assembly protein 1 like 5)
- NDRG4 (NDRG family member 4)
- NSG2 (neuronal vesicle trafficking associated 2)
- NYAP1 (neuronal tyrosine phosphorylated phosphoinositide-3-kinase adaptor 1)
- PAK3 (p21 (RAC1) activated kinase 3)
- PCBP3 (poly(rC) binding protein 3)
- PCSK1N (proprotein convertase subtilisin/kexin type 1 inhibitor)
- PHOX2A (paired like homeobox 2A)
- PHOX2B (paired like homeobox 2B)
- PSD (pleckstrin and Sec7 domain containing)
- RAB3C (RAB3C, member RAS oncogene family)
- REEP2 (receptor accessory protein 2)
- RIC3 (RIC3 acetylcholine receptor chaperone)
- RIMBP2 (RIMS binding protein 2)
- RIPPLY2 (ripply transcriptional repressor 2)
- RUFY3 (RUN and FYVE domain containing 3)
- RUNDC3A (RUN domain containing 3A)
- SCAMP5 (secretory carrier membrane protein 5)
- SCG2 (secretogranin II)
- SCG5 (secretogranin V)
- SCN3B (sodium voltage-gated channel beta subunit 3)
- SEZ6L2 (seizure related 6 homolog like 2)
- SHF (Src homology 2 domain containing F)
- SLC22A17 (solute carrier family 22 member 17)
- SLC8A2 (solute carrier family 8 member A2)
- SLC8A3 (solute carrier family 8 member A3)
- ST8SIA3 (ST8 alpha-N-acetyl-neuraminide alpha-2,8-sialyltransferase 3)
- STMN2 (stathmin 2)
- STMN3 (stathmin 3)
- SVOP (SV2 related protein)
- SYP (synaptophysin)
- SYT4 (synaptotagmin 4)
- TAGLN3 (transgelin 3)
- TCEAL2 (transcription elongation factor A like 2)
- TCEAL5 (transcription elongation factor A like 5)
- TCEAL6 (transcription elongation factor A like 6)
- TCEAL7 (transcription elongation factor A like 7)
- TERF2IP (TERF2 interacting protein)
- TLCD3B (TLC domain containing 3B)
- TMEM130 (transmembrane protein 130)
- TMEM179 (transmembrane protein 179)
- TMOD1 (tropomodulin 1)
- TSTD2 (thiosulfate sulfurtransferase like domain containing 2)
- TUB (TUB bipartite transcription factor)
- UNC79 (unc-79 subunit of NALCN channel complex)
- UNC80 (unc-80 subunit of NALCN channel complex)
- WDR17 (WD repeat domain 17)
- YPEL4 (yippee like 4)
- ZNF25 (zinc finger protein 25)
- ZNF540 (zinc finger protein 540)

Gene list: LINC02848
